Phenotype: Aortic rupture
Species: Homo sapiens
Database: Human Phenotype Ontology gene annotations
Description: Tearing of the aortic wall generally associated with profuse internal bleeding.
Identifier: HP:0031649
Parent terms: is a Abnormal aortic morphology

Genes with this phenotype in their diseases (2):
- MYLK (myosin light chain kinase): aortic aneurysm, familial thoracic 7 (OMIM:613780, 2/5)
- FKBP14 (FKBP prolyl isomerase 14): Ehlers-Danlos syndrome, kyphoscoliotic type, 2 (OMIM:614557, 1/7)
